Set: mitochondrion disassembly (GO:0061726)
Species: Drosophila melanogaster
Database: FlyEnrichr library GO Biological Process 2018
Set type: genes annotated to a Gene Ontology biological process

Genes (22):
- Atg12 (Autophagy-related 12)
- CG12511 (uncharacterized protein)
- Ubc6 (Ubiquitin conjugating enzyme 6)
- Atg9 (Autophagy-related 9)
- Atg7 (Autophagy-related 7)
- Sesn (Sestrin)
- CG5676 (uncharacterized protein)
- Atg8a (Autophagy-related 8a)
- Fis1 (Fission, mitochondrial 1)
- Atg5 (Autophagy-related 5)
- CG11975 (uncharacterized protein)
- Atg17 (Autophagy-related 17)
- Atg13 (Autophagy-related 13)
- Pink1 (PTEN-induced putative kinase 1)
- Hsc70-5 (Heat shock protein 70 cognate 5)
- Atg2 (Autophagy-related 2)
- Atg4a (Autophagy-related 4a)
- Atg8b (Autophagy-related 8b)
- Atg18b (Autophagy-related 18b)
- Atg3 (Autophagy-related 3)
- Atg18a (Autophagy-related 18a)
- park (parkin)
